U4/U6 x U5 tri-snRNP complex
Drosophila melanogaster, Gene Ontology annotations

A ribonucleoprotein complex that is formed by the association of the U4/U6 and U5 snRNPs.

Identifier: GO:0046540
Synonyms: U4/U6.U5 snRNP complex
Parent terms: is a spliceosomal tri-snRNP complex
Aspect: cellular component
Evidence codes: IBA biological aspect of ancestor; IEA electronic annotation; ISS sequence or structural similarity

Genes annotated directly (2):
- CG17768 (uncharacterized protein): part of, ISS
- LSm3 (Like Sm 3): part of, IBA; IEA

Genes annotated directly: part of, IBA (12):
- SmB (Small ribonucleoprotein particle protein SmB)
- CG10418 (uncharacterized protein)
- CG9344 (uncharacterized protein)
- hoip (hoi-polloi)
- SmE (Small ribonucleoprotein particle protein SmE)
- CG11586 (uncharacterized protein)
- Prp18 (Prp18)
- U4-U6-60K (U4-U6 small nuclear riboprotein factor 60K)
- SmD2 (Small ribonucleoprotein particle protein SmD2)
- Prp6 (pre-mRNA processing factor 6)
- CG4849 (uncharacterized protein)
- CG6610 (uncharacterized protein)

Genes annotated directly: part of, IEA; IBA (4):
CG2021 CG6686 Dim1 Prp3

Genes annotated directly: part of, IEA (14):
snRNA:U4:38AB, snRNA:U5:34A, Prp31, snRNA:U6:96Aa, snRNA:U5:14B, snRNA:U4:39B, snRNA:U5:38ABb, snRNA:U6:96Ac, snRNA:U5:63BC, snRNA:U6:96Ab, snRNA:U5:35D, snRNA:U5:38ABa, snRNA:U5:23D, snRNA:U4:25F
